ZNF445 (zinc finger protein 445)
Homo sapiens, DoRothEA, low-confidence levels D and E

Confidence scale: A (highest, curated) to E (lowest, predicted from motifs or co-expression)

Confidence E, positive mode of regulation (432):
COA1, PPFIBP1, AGO3, JMJD7-PLA2G4B, ANKRD36, KCNC4, AKAP11, TTBK2, NPIPA1, ACVR2A, LUC7L3, ARGLU1, HERC1, MATR3, SLX4, MED28, DNMT3A, CHIC1, ZNF318, PHIP, ZBTB37, CRBN, ZNF248, ZC3HAV1L, FBXL13,
ATXN7, ZC3H6, TSC1, GANC, MSH5, GPATCH8, USP45, MAP3K4, TTC28, PTAR1, LONP2, ZNF608, CAPRIN2, ATXN3, PSIP1, MED23, TRIM45, AZIN2, L3MBTL1, GPATCH1, MBOAT1, CEP57L1, BLTP1, ZNF700, SRRM1,
POGZ, RPAIN, SETDB1, ARL10, CEP295, ANKAR, EMSY, NBPF9, MIPOL1, ZNF417, NUP58, ATP9B, KAT6B, TMSB15B, SPICE1, RUSF1, USP48, NFRKB, NSD3, RSBN1L, ZNF780B, ERCC3, ERCC6, HECTD2, TTC3,
TRMT10B, GK5, CARINH, NISCH, GOLGA8R, NHLRC2, IL17RD, TNRC6C, GATAD1, LNPEP, ATP8B2, PRDM2, ZNF81, DMTF1, RAD52, TRIM73, DMAP1, DNHD1, PLCG1, ZNF638, CDKL5, TUB, CUL7, ARNT, CEP250,
ANGEL1, FER, STAG3, ZNF462, ZNF397, INTS4, CBX5, ZFP90, ZNF785, ZNF484, LRCH3, ZNF292, CPSF6, HECTD4, ARHGAP12, RBFOX2, FBXO11, MTAP, POLR3A, ACIN1, PAXBP1, NHS, PEAK1, ZRANB2, SUN1,
UNC80, ZNF337, PRPF3, BRD10, GRIPAP1, CELF1, MPDZ, MTX3, ARL17A, PRDM5, INTU, ZNF789, CBFA2T2, FAM219B, SIN3B, USP28, TBC1D32, CARF, ZNF587, SHPRH, GOLGA2, ZNF609, CEP83, SUGP2, PUS10,
UBA6, MLLT6, ZC3H11A, ZNF780A, ZFYVE26, ZKSCAN1, ZNF496, ATXN2, PCNX4, SLC35E2B, ABI2, RBM5, INO80D, INVS, THOC2, MON2, TBC1D24, STRADA, ZBTB25, MAN2A2, KMT2E, EBLN2, STX17, ZNF852, SLF2,
FAM111A, PLEKHA8, TMEM131, USP49, KIF3A, NICN1, INPP4A, TUT4, CCDC14, SAXO6, ANKRD52, FOXJ3, ZDHHC17, BPTF, IFT172, PIAS2, ENTPD1, TCTN1, MDC1, TRIM52, ELP1, NAPB, OTUD3, PCID2, RALGAPA1,
PHF12, BBS4, GPALPP1, WDPCP, LMLN, MED12, CCP110, PBX2, PHF2, PRDM10, ELF2, KDM2A, ZNF510, KIF27, RBM28, CEP164, CDK13, SLC60A2, IFT27, NPIPA7, RASA1, EPG5, ZFYVE16, NF1, PNISR,
RFX3, OPHN1, SCAI, TRDMT1, PHF8, RBM41, NIPBL, MINK1, RUFY3, APAF1, ZNF506, CENPC, CCDC180, TMEM63A, TAF1, FARP2, SETD5, GARNL3, YEATS2, MPHOSPH9, RALGPS1, SLC26A11, SAFB2, THOC1, ABHD18,
NAPEPLD, CEP290, SPIN3, UBAP1L, TTC21B, ZNF346, NR2C1, ANKRD26, PHF21A, CCDC200, HELZ, ZNF618, CCDC93, ARID2, COG5, MRNIP, ZNF678, CYB5R5, KANSL3, CHD6, ZNF516, AGBL3, TNRC6B, DICER1, UBE2V1,
NUMB, ZNF91, DLG4, GATAD2B, ANKRD6, PRPF39, ZNF662, RBSN, NCBP3, ZNF841, PRR12, LRP6, TRRAP, ETNK1, PIGG, ZFP14, RBM12B, MTF2, IQSEC1, RBM25, ZNF451, CMTR1, TRAF5, ZNF283, FBXW7,
CASP2, ZNF793, NR2C2, EPM2AIP1, BAZ2A, UBXN7, MCM3AP, EP400, MLLT10, ZNF70, ATAD2B, VPS13C, MAML1, ADAR, AKAP9, RNPC3, AKAP8L, ZMYM4, MDM4, SYNGAP1, DVL3, CLCC1, CRMP1, LRIG2, ANKRD10,
KGD4, TTLL3, ZNF483, IKBKB, GPATCH2L, MAPKBP1, ZNF236, STAT2, SYNRG, LCOR, ZMYM3, ZNF280C, SEC61A2, CPLANE1, KIAA1328, PPT2-EGFL8, CEP44, BRAF, ANKFY1, ZNF891, CEP78, DCAF16, TP53BP1, ZNF141, EIF2D,
ZNF529, DMXL2, SAFB, PHC1, TET2, NEK9, DIP2A, PCNX2, ANKS1A, MIDEAS, RPAP2, HINT1, ATXN1, MLH3, CEP57, UBN2, CSRNP3, TEX56P, KPNA5, ZNF354C, KDM2B, TET1, CCDC171, KCTD7, ZNF621,
GLMN, GABBR1, ZBTB26, SLC25A36, ZNF280D, FUBP1, GON4L, NKTR, GPRASP3, U2SURP, TNRC6A, NOMO3, UVSSA, TTC17, RGL4, ZNF704, METTL3, PHC3, CD47, WDR73, DCAF17, TBC1D20, DDX17, CEP97, RNF111,
HMG20A, MBD5, NBPF10, TTC14, GALNT11, DDX39B, ZC3H14, POFUT2, ADCY6, ATF7, DOP1A, ZNF333, AGO1, TMEM212, INTS3, NFAT5, AADAT, KMT2A, PVRIG, BBS1, INTS6L, DDHD2, CCDC149, REV1, ABCD4,
SLC35E2A, CCNT2, ZNF519, ATM, ANKRD36C, PPP6R3, ZNF354B
